Noonan syndrome with multiple lentigines 1
Homo sapiens, Alliance of Genome Resources disease annotations

A Noonan syndrome with multiple lentigines that has material basis in heterozygous mutation in the PTPN11 gene on chromosome 12q24.

Identifier: DOID:0080548
Synonyms: LEOPARD syndrome 1; LPRD1
Parent terms: is a Noonan syndrome with multiple lentigines
Evidence codes: IAGP association of genotype and phenotype

Associated genes (1):
- PTPN11 (protein tyrosine phosphatase non-receptor type 11): implicated, IAGP PMID:12058348; IAGP PMID:15121796; IAGP PMID:15520399; 1 more
